PC(20:3(5Z,8Z,11Z)/18:1(9Z))
Homo sapiens, Harmonizome dataset HMDB Metabolites of Enzymes

Link: http://www.hmdb.ca/metabolites/HMDB08368
Set type: metabolite
Association: protein-metabolite associations by manual literature curation
Measurement: association by literature curation

Genes (77):
- LPCAT3 (lysophosphatidylcholine acyltransferase 3)
- PLA2G15 (phospholipase A2 group XV)
- PLA2G2D (phospholipase A2 group IID)
- ATP8B4 (ATPase phospholipid transporting 8B4 (putative))
- PLD3 (phospholipase D family member 3)
- ATP8B2 (ATPase phospholipid transporting 8B2)
- PLA2G2C (phospholipase A2 group IIC)
- ARFGAP1 (ARF GTPase activating protein 1)
- SGMS2 (sphingomyelin synthase 2)
- PNPLA6 (patatin like domain 6, lysophospholipase)
- SCGB1A1 (secretoglobin family 1A member 1)
- ATP9A (ATPase phospholipid transporting 9A)
- PITPNM2 (phosphatidylinositol transfer protein membrane associated 2)
- PLA2G3 (phospholipase A2 group III)
- ATP10B (ATPase phospholipid transporting 10B (putative))
- ATP11A (ATPase phospholipid transporting 11A)
- LPCAT2 (lysophosphatidylcholine acyltransferase 2)
- PLA2G6 (phospholipase A2 group VI)
- PEMT (phosphatidylethanolamine N-methyltransferase)
- PLD2 (phospholipase D2)
- PLA2G4F (phospholipase A2 group IVF)
- PEBP4 (phosphatidylethanolamine binding protein 4)
- PLA2G10 (phospholipase A2 group X)
- ATP8B3 (ATPase phospholipid transporting 8B3)
- PLA2G4D (phospholipase A2 group IVD)
- PCTP (phosphatidylcholine transfer protein)
- CHPT1 (choline phosphotransferase 1)
- LRAT (lecithin retinol acyltransferase)
- PITPNM3 (PITPNM family member 3)
- ABCB4 (ATP binding cassette subfamily B member 4)
- PLA2G12A (phospholipase A2 group XIIA)
- PLA2G4B (phospholipase A2 group IVB)
- PCYT1B (phosphate cytidylyltransferase 1B, choline)
- APOA5 (apolipoprotein A5)
- ATP8A2 (ATPase phospholipid transporting 8A2)
- PCYT1A (phosphate cytidylyltransferase 1A, choline)
- PLA2G2E (phospholipase A2 group IIE)
- PLSCR3 (phospholipid scramblase 3)
- LPCAT1 (lysophosphatidylcholine acyltransferase 1)
- PLA2G2A (phospholipase A2 group IIA)
- PTDSS1 (phosphatidylserine synthase 1)
- ATP10D (ATPase phospholipid transporting 10D (putative))
- LCAT (lecithin-cholesterol acyltransferase)
- PEBP1 (phosphatidylethanolamine binding protein 1)
- PLA2G4C (phospholipase A2 group IVC)
- PITPNM1 (phosphatidylinositol transfer protein membrane associated 1)
- ATP11B (ATPase phospholipid transporting 11B (putative))
- PLA2G5 (phospholipase A2 group V)
- PLSCR2 (phospholipid scramblase 2)
- PLA2G4A (phospholipase A2 group IVA)
- ATP11C (ATPase phospholipid transporting 11C (ATP11C blood group))
- PLSCR5 (phospholipid scramblase family member 5)
- PITPNB (phosphatidylinositol transfer protein beta)
- LYPLA1 (lysophospholipase 1)
- ATP10A (ATPase phospholipid transporting 10A (putative))
- PLD6 (phospholipase D family member 6)
- PLD1 (phospholipase D1)
- ATP8B1 (ATPase phospholipid transporting 8B1)
- PLA2G1B (phospholipase A2 group IB)
- PLSCR1 (phospholipid scramblase 1)
- PLTP (phospholipid transfer protein)
- BDH1 (3-hydroxybutyrate dehydrogenase 1)
- PLA2G4E (phospholipase A2 group IVE)
- CHKA (choline kinase alpha)
- ATP8A1 (ATPase phospholipid transporting 8A1)
- SGMS1 (sphingomyelin synthase 1)
- PLA2G12B (phospholipase A2 group XIIB)
- PITPNA (phosphatidylinositol transfer protein alpha)
- PLA2G2F (phospholipase A2 group IIF)
- CEPT1 (choline/ethanolamine phosphotransferase 1)
- PLB1 (phospholipase B1)
- LYPLA2 (lysophospholipase 2)
- PLCD3 (phospholipase C delta 3)
- CLC (Charcot-Leyden crystal galectin)
- PLSCR4 (phospholipid scramblase 4)
- MOGAT2 (monoacylglycerol O-acyltransferase 2)
- PLD4 (phospholipase D family member 4)
